Organism: Homo sapiens
Source: miEAA, miRTarBase mature

microRNAs (41):
hsa-miR-1-3p hsa-miR-122-5p hsa-miR-1227-5p hsa-miR-16-5p hsa-miR-181b-5p hsa-miR-1827 hsa-miR-185-5p hsa-miR-1908-5p hsa-miR-222-3p hsa-miR-2467-3p hsa-miR-31-5p hsa-miR-3180 hsa-miR-3180-3p hsa-miR-3188 hsa-miR-3196 hsa-miR-320a-3p hsa-miR-324-5p hsa-miR-4260 hsa-miR-4491 hsa-miR-4514 hsa-miR-4657 hsa-miR-4692 hsa-miR-4723-5p hsa-miR-5698 hsa-miR-576-3p
hsa-miR-663a hsa-miR-6787-5p hsa-miR-6808-5p hsa-miR-6816-5p hsa-miR-6820-5p hsa-miR-6825-5p hsa-miR-6870-5p hsa-miR-6893-5p hsa-miR-6894-5p hsa-miR-7111-5p hsa-miR-7154-3p hsa-miR-765 hsa-miR-766-5p hsa-miR-7847-3p hsa-miR-885-3p hsa-miR-940

microRNA set: XPO6
